GPR173 (Homo sapiens): relations recorded in MSigDB transcription factor motif sets

GPR173 has its expression controlled by FOXN1; GATA4; HAND1; MAZ; MYOD1; NF1; PAX4; RREB1; SP1; SPI1; TAL1; TCF3; TFCP2; VDR; ZEB1; ZIC3.